Factor: lsy-2 (Zinc finger protein lsy-2)
Organism: Caenorhabditis elegans
Source: GTRD 18.06 (part 2 of 3)
Method: at least one ChIP-seq meta-cluster of the factor in the promoter, -1000 to +100 bp from the transcription start site

Bound genes, continued:
F22B3.19, F22B3.5, F22B7.1, F22B7.t5, F22D3.4, F22D3.7, F22D6.14, F22D6.8, F22D6.9, F22E12.10, F22E12.9, F22E5.13, F22E5.21, F22E5.6, F22E5.9, F22F1.6, F22F1.9, F22F1.t6, F22F1.t7, F22F7.7, F22G12.4, F22G12.t1, F23A7.t1, F23F1.5, F23H11.5,
F25B4.16, F25B4.4, F25B4.7, F25B5.3, F25B5.6, F25D1.11, F25D7.11, F25D7.6, F25D7.8, F25D7.9, F25E5.1, F25E5.16, F25E5.8, F25E5.9, F25F2.1, F25F6.4, F25F6.t1, F25F6.t2, F25G6.9, F25H2.15, F25H2.4, F25H5.9, F25H8.2, F25H9.2, F25H9.7,
F26A1.1, F26A3.4, F26A3.7, F26D11.1, F26D11.16, F26E4.14, F26E4.16, F26E4.4, F26F12.11, F26F12.15, F26F12.19, F26F12.3, F26F2.7, F26F4.14, F26F4.9, F26G1.1, F26H11.4, F27C1.17, F27C1.18, F27C1.2, F27D4.4, F27D4.7, F28A12.9, F28B12.1, F28C1.1,
F28C1.12, F28C10.3, F28C6.11, F28D1.13, F28E10.11, F28F5.11, F28F5.t1, F28F8.12, F28F8.7, F28F8.9, F28F8.t3, F28H6.8, F28H6.t2, F28H6.t3, F29A7.3, F29A7.4, F29A7.6, F29B9.11, F29C4.12, F29C4.9, F29C4.t1, F29D10.6, F29D10.7, F29F11.12, F29F11.13,
F29F11.21, F29F11.7, F29F11.9, F29G9.10, F29G9.11, F30A10.16, F30A10.3, F30A10.9, F30F8.1, F30H5.4, F31A3.3, F31A3.5, F31A3.6, F31B12.3, F31B12.6, F31B12.t1, F31D4.2, F31E3.10, F31E3.2, F31E3.6, F31E3.8, F31E8.10, F31E8.12, F31E8.13, F31E8.15,
F31E8.16, F31E8.20, F31E8.21, F31E8.8, F31F7.5, F31F7.6, F32A11.1, F32A5.8, F32B4.12, F32B4.5, F32B4.t1, F32B5.7, F32B5.9, F32B6.14, F32D8.12, F32D8.13, F32D8.14, F32D8.5, F32E10.10, F32H2.10, F32H2.13, F32H5.1, F32H5.3, F33A8.11, F33C8.7,
F33C8.8, F33C8.9, F33D11.15, F33D11.t2, F33G12.9, F33G12.t1, F33H12.7, F33H2.2, F33H2.3, F34D10.3, F34H10.6, F34H10.8, F35A5.8, F35B3.7, F35C12.6, F35C5.1, F35D11.4, F35D2.16, F35F10.1, F35F11.4, F35G12.7, F35G2.3, F35H12.1, F35H8.10, F35H8.2,
F35H8.t1, F36A2.7, F36A2.9, F36D3.1, F36D4.5, F36F2.1, F36G3.2, F36G9.4, F36H1.13, F36H1.14, F36H12.14, F36H12.65, F36H12.66, F37A4.1, F37A4.10, F37A4.2, F37A8.1, F37A8.7, F37B4.10, F37C4.5, F37D6.10, F37F2.2, F37F2.4, F37H8.6, F38A1.8,
F38A5.2, F38B7.13, F38B7.15, F38B7.16, F38B7.3, F38E1.6, F38E11.10, F38E11.14, F38E11.25, F38E11.9, F38E9.8, F38G1.t2, F38H4.16, F39B2.14, F39B2.3, F39C12.1, F39E9.10, F39G3.3, F39H11.1, F39H2.3, F40A3.3, F40A3.6, F40B5.2, F40E12.1, F40F11.3,
F40F11.5, F40F4.7, F40F8.11, F40F8.5, F40F9.14, F40F9.15, F40H3.16, F40H3.9, F41A4.3, F41A4.t1, F41B4.1, F41B4.3, F41B5.1, F41C3.2, F41C6.11, F41C6.13, F41D3.16, F41D9.15, F41D9.t1, F41D9.t2, F41D9.t3, F41G4.11, F41H10.3, F41H10.4, F42A10.12,
F42A10.5, F42A10.9, F42A10.t1, F42A10.t2, F42A9.18, F42A9.8, F42C5.14, F42C5.16, F42D1.11, F42D1.5, F42D1.7, F42D1.t1, F42F12.14, F42F12.t1, F42G2.10, F42G2.9, F42G2.t1, F42G4.6, F42G4.9, F42G8.16, F42H10.2, F43A11.8, F43C11.14, F43C11.6, F43C9.t1,
F43E2.1, F43G6.16, F43G6.3, F43G6.8, F43H9.3, F44A2.10, F44A2.t1, F44A6.5, F44B9.11, F44B9.8, F44E2.3, F44E2.7, F44E2.8, F44E2.9, F44E5.14, F44E5.4, F44E5.5, F44E7.13, F44E7.14, F44E7.15, F44E7.17, F44E7.4, F44E7.5, F44E7.9, F44G4.3,
F45B8.9, F45D3.9, F45E12.5, F45E4.6, F45F2.10, F46A9.10, F46B6.15, F46C5.9, F46C8.16, F46C8.17, F46F11.12, F46F11.8, F46F2.12, F46F3.10, F46F3.6, F46G11.18, F46G11.19, F46G11.4, F46G11.t1, F46G11.t2, F46H5.2, F46H5.3, F46H5.4, F46H5.5, F46H5.9,
F46H6.11, F47B10.11, F47B10.12, F47B3.9, F47B7.10, F47B7.12, F47B7.2, F47B8.3, F47D12.9, F47E1.13, F47E1.t1, F47F6.13, F47G4.13, F47G4.9, F47G6.t1, F47G9.6, F48A11.4, F48B9.8, F48C1.6, F48C11.6, F48E3.11, F48E8.8, F48F5.6, F48F7.5, F48F7.6,
F48G7.4, F49C12.12, F49C12.9, F49C5.14, F49C5.15, F49C5.t2, F49C5.t3, F49C5.t4, F49D11.13, F49D11.t1, F49D11.t2, F49E2.t1, F52B5.9, F52C12.2, F52C9.10, F52C9.t1, F52D10.12, F52D10.7, F52E10.8, F52H2.1, F52H2.10, F52H2.14, F52H2.5, F52H2.t1, F52H2.t2,
F53A2.9, F53A3.5, F53A9.8, F53B2.8, F53B3.10, F53B3.12, F53B3.8, F53C11.4, F53C11.5, F53C3.1, F53C3.6, F53E10.1, F53E10.6, F53F1.2, F53F10.7, F53F4.12, F53F8.10, F53F8.5, F53F8.t1, F53G12.12, F53G12.16, F53H1.3, F53H1.4, F53H4.4, F53H4.6,
F54A3.10, F54A3.6, F54A3.7, F54B11.5, F54C4.4, F54C9.12, F54C9.14, F54C9.16, F54C9.17, F54C9.7, F54C9.9, F54D10.5, F54D11.4, F54D12.16, F54D5.21, F54D5.22, F54D5.5, F54D5.7, F54D5.9, F54D8.6, F54D8.7, F54E12.2, F54E4.11, F54E4.14, F54E4.17,
F54E4.3, F54E4.5, F54E7.10, F54E7.11, F54F11.6, F54F2.13, F54H12.9, F54H5.10, F55A11.1, F55A11.10, F55A11.11, F55A11.13, F55A12.11, F55A12.15, F55A12.16, F55A12.5, F55A3.7, F55A8.6, F55C10.8, F55C12.13, F55D12.1, F55F10.1, F55F3.9, F55F8.3, F55G7.1,
F55G7.6, F55G7.t2, F55H12.7, F56A8.10, F56A8.3, F56B3.11, F56B3.3, F56C11.3, F56C3.t1, F56D12.10, F56D2.2, F56D5.4, F56F10.10, F56F10.2, F56F3.10, F56F3.11, F56F3.t1, F56F4.10, F56F4.11, F56F4.t2, F56G4.6, F56H11.10, F56H11.11, F56H11.9, F56H9.2,
F57A10.2, F57A8.1, F57B1.5, F57B10.17, F57B9.1, F57C2.5, F57C9.4, F57F5.7, F57F5.t1, F57G12.1, F57G12.10, F57G12.4, F57G12.6, F57G12.8, F57G12.t2, F57H12.10, F58A3.6, F58A4.6, F58B3.6, F58D5.t1, F58E6.17, F58F12.1, F58F9.1, F58G1.11, F58G1.2,
F58G6.3, F58G6.7, F58H1.3, F59A2.5, F59A2.7, F59A3.14, F59A3.7, F59A6.11, F59A7.8, F59B1.8, F59B10.4, F59C12.10, F59C12.11, F59C12.7, F59C12.9, F59C12.t2, F59C12.t3, F59C6.15, F59C6.16, F59C6.17, F59C6.18, F59C6.19, F59D12.5, F59E12.14, F59F4.3,
F59F5.9, fah-1, fahd-1, famh-136, fan-1, far-1, far-2, farl-11, fars-1, fars-3, fat-3, fau-1, fbp-1, fbxa-10, fbxa-11, fbxa-114, fbxa-124, fbxa-128, fbxa-13, fbxa-141, fbxa-145, fbxa-146, fbxa-150, fbxa-153, fbxa-167,
fbxa-217, fbxa-222, fbxa-24, fbxa-3, fbxa-33, fbxa-34, fbxa-37, fbxa-4, fbxa-63, fbxa-64, fbxa-65, fbxa-66, fbxa-67, fbxa-76, fbxa-77, fbxa-90, fbxb-58, fbxb-72, fbxb-85, fbxb-88, fbxc-19, fbxc-23, fbxc-29, fbxc-33, fbxc-44,
fbxc-54, fbxl-2, fbxl-3, fbxl-4, fcd-2, fce-2, fcho-1, fdx-2, fem-1, fem-2, fem-3, fib-1, fic-1, figl-1, fipp-1, fipr-17, fitm-2, fkb-1, fkb-2, fkb-5, fkb-6, fkb-7, fkh-7, fkh-9, flap-1,
flcn-1, fld-1, flp-23, flwr-1, fmo-5, fncm-1, fnta-1, fog-1, folt-1, frg-1, frm-10, frpr-14, ftt-2, fubl-1, fubl-2, fubl-3, fum-1, fust-1, fzo-1, fzy-1, gad-1, gap-3, garr-1, gars-1, gas-1,
gba-2, gbas-1, gbb-2, gbh-2, gcc-1, gck-1, gck-2, gcl-1, gclm-1, gcn-1, gcn-2, gcna-1, gcy-11, gcy-28, gcy-33, gcy-35, gda-1, gdh-1, gei-14, gei-6, gei-8, gen-1, gex-2, gex-3, gex-4,
gfi-2, gfi-3, gfl-1, gfm-1, ggtb-1, ghi-1, gid-1, gid-7, gid-8, git-1, glam-1, glb-1, glb-22, glb-32, gld-1, gld-2, gld-3, gldc-1, gldi-1, gldi-11, gldi-2, gldi-4, gldi-8, gldr-2, glel-1,
glit-1, glo-4, glp-4, glr-6, glrx-10, gly-12, gly-13, gly-5, gly-7, gly-8, gly-9, gmeb-1, gmn-1, gmpr-1, gmps-1, gna-1, gob-1, golg-2, golg-4, golg-5, gon-14, gon-4, got-2.2, gpa-1, gpa-7,
gpa-9, gpap-1, gpb-1, gpb-2, gphr-1, gpr-1, gpr-158, gpr-2, gpx-2, gpx-4, gpx-5, gras-1, grk-1, grk-2, grld-1, grp-1, grsp-2, grwd-1, gsa-1, gskl-1, gskl-2, gsox-1, gsp-2, gsr-1, gss-1,
gst-12, gst-20, gst-27, gst-30, gst-33, gst-42, gst-43, gst-5, gst-9, gstk-1, gstk-2, gsy-1, gta-1, gtap-2, gtbp-1, gtf-2E2, gtf-2H3, gtnt-28, gtsf-1, gut-2, gvd-1, gyf-1, H01A20.3, H01A20.4, H04D03.5,
H06A10.3, H06A10.t1, H06I04.11, H06I04.12, H06I04.13, H06I04.3, H06I04.8, H06I04.9, H08J11.11, H08J11.13, H08J11.t3, H08J11.t4, H08J11.t5, H09I01.2, H10E21.1, H12I13.5, H12I19.115, H13N06.10, H13N06.9, H14A12.3, H14A12.8, H14E04.2, H18N23.2, H20J04.6, H21P03.7,
H21P03.9, H25P19.1, H27M09.5, H27M09.6, H28G03.2, H28G03.7, H28G03.8, H35B03.2, H35N09.2, H35N09.t1, H35N09.t2, H36N01.1, H36N01.4, H37A05.6, H38K22.8, H40L08.1, H41C03.3, hach-1, hacl-1, haf-2, haf-3, haf-6, ham-3, haps-1, hars-1,
hasp-1, hat-1, hcf-1, hcp-1, hcp-3, hcp-4, hcp-6, hda-1, hda-11, hda-6, hecd-1, hel-1, herd-1, heri-1, hex-3, hgap-1, hgap-2, hgo-1, hgrs-1, hid-1, hif-1, hil-1, hil-2, hil-3, hil-7,
him-1, him-10, him-17, him-19, hinf-1, hint-3, hip-1, hira-1, his-1, his-2, his-24, his-3, his-31, his-32, his-37, his-4, his-5, his-59, his-6, his-60, his-61, his-62, his-63, his-64, his-67,
his-68, his-72, his-74, hlh-1, hlh-11, hlh-30, hmg-1.1, hmg-1.2, hmg-11, hmg-12, hmg-20, hmg-4, hmg-6, hmgr-1, hmgs-1, hmp-1, hop-1, hphd-1, hpo-10, hpo-11, hpo-12, hpo-15, hpo-18, hpo-29, hpo-34,
hpo-35, hpo-40, hpo-8, hpo-9, hpr-17, hpr-9, hrde-4, hrg-1, hrg-10, hrg-9, hrpa-1, hrpf-1, hrpf-2, hrpk-1, hrpl-1, hrpr-1, hrpu-1, hrpu-2, hsb-1, hsp-1, hsp-110, hsp-12.6, hsp-16.2, hsp-16.41, hsp-3,
hsp-4, hsp-6, hsp-60, hsp-70, hsp-90, hsr-9, hst-1, hst-2, hst-6, htz-1, hut-1, hxk-1, hxk-2, hxk-3, hyl-2, hyls-1, iars-1, icd-1, icd-2, icl-1, icln-1, icmt-1, icp-1, ida-1, idh-2,
idha-1, idhb-1, idhg-1, idhg-2, ifbp-1, ife-2, ife-3, ife-4, ifet-1, iff-1, iff-2, iffb-1, ifg-1, ift-43, ift-81, ify-1, ikb-1, ikke-1, ile-1, ile-2, ilkp-1, ilys-4, ima-1, ima-2, ima-3,
imb-1, imb-2, imb-3, immp-1, immt-1, imp-1, imp-2, imp-3, impt-1, inf-1, ins-27, ins-39, intk-1, ints-1, ints-11, ints-2, ints-3, ints-4, ints-5, ints-6, ints-8, ints-9, inx-12, inx-13, inx-7,
ipgm-1, ipla-2, ipla-6, ipla-7, ippk-1, ire-1, irx-1, iscu-1, islo-1, isp-1, isw-1, isy-1, itsn-1, ivd-1, ivns-1, ivph-3, JC8.17, jhdm-1, jkk-1, jmjc-1, jmjd-1.2, jmjd-4, jnk-1, jtr-1, jun-1,
K01A11.3, K01A11.7, K01A11.8, K01A12.9, K01A12.t2, K01A12.t4, K01A12.t5, K01A2.10, K01A6.12, K01A6.13, K01D12.18, K01G5.10, K01G5.11, K02A11.10, K02A11.11, K02A11.12, K02A11.5, K02A11.6, K02A11.7, K02A11.8, K02A11.9, K02A4.11, K02A4.3, K02A4.4, K02A4.9,
K02A4.t1, K02A4.t2, K02A6.3, K02B12.11, K02B12.t1, K02B2.37, K02B9.6, K02B9.8, K02B9.9, K02C4.2, K02C4.7, K02C4.8, K02D10.1, K02D10.3, K02D10.4, K02D10.8, K02D7.8, K02D7.t1, K02E2.11, K02E2.12, K02E2.6, K02E7.4, K02F2.11, K02F2.5, K02F2.8,
K02F3.2, K02G10.14, K02G10.9, K02H8.5, K03B8.18, K03B8.t1, K03C7.11, K03E5.6, K03H1.19, K04A8.t2, K04B12.2, K04B12.8, K04C1.2, K04C2.10, K04C2.11, K04C2.2, K04C2.7, K04C2.8, K04C2.9, K04C2.t1, K04C2.t2, K04C2.t3, K04D7.17, K04F10.1, K04F10.3,
K04F10.7, K04G11.8, K04G2.15, K04G7.1, K04H4.12, K05C4.2, K05C4.7, K05C4.8, K05F1.6, K05G3.t1, K06A4.13, K06A4.t1, K06A5.3, K06A9.2, K06A9.3, K06H7.2, K06H7.7, K07A1.10, K07A1.15, K07A1.19, K07A1.20, K07A1.t1, K07A9.5, K07A9.6, K07B1.7,
K07C10.2, K07C10.5, K07C10.6, K07C10.t1, K07C11.11, K07C5.11, K07C5.13, K07C5.2, K07C5.3, K07D4.1, K07D4.2, K07E3.1, K07E3.2, K07E3.4, K07E8.13, K07E8.7, K07H8.14, K08A8.13, K08A8.20, K08A8.23, K08A8.29, K08A8.5, K08A8.6, K08A8.9, K08B12.6,
K08B5.4, K08B5.5, K08B5.t1, K08B5.t2, K08D10.13, K08D12.3, K08D8.6, K08E5.7, K08E7.11, K08E7.t1, K08F11.6, K08F11.7, K08F4.14, K08F4.3, K08F9.4, K08H10.14, K09A11.t1, K09A9.9, K09C8.11, K09C8.t1, K09D9.1, K09E9.10, K09E9.8, K09F5.9, K09F6.10,
K09F6.13, K09G1.1, K09H11.16, K09H11.9, K10B2.4, K10B3.5, K10C3.10, K10C8.5, K10C8.t1, K10D2.5, K10G6.10, K10H10.11, K10H10.14, K11C4.6, K11D12.13, K11D2.4, K11D9.7, K11E4.1, K11G12.6, K11H12.12, K11H12.13, K11H12.8, K11H12.t1, K11H3.11, K11H3.4,
K11H3.9, K11H3.t1, K11H3.t2, K12F2.3, K12F2.4, K12H4.10, K12H4.5, K12H4.t1, kars-1, kbp-1, kbp-3, kbp-4, kbp-5, kcc-2, kcmf-1, kel-1, kel-3, kgb-1, kin-1, kin-10, kin-14, kin-20, kin-29, kin-3, kin-35,
klc-1, kle-2, klf-1, klf-3, klp-11, klp-13, klp-15, klp-16, klp-18, klp-19, klp-20, klp-7, knl-1, knl-2, knl-3, kola-2, krr-1, ksr-2, kup-1, kvs-3, lact-9, lam-1, larp-1, larp-5, lars-1,
lbp-3, lbp-4, lbp-9, lcmt-1, ldh-1, ldp-1, lea-1, lec-1, lec-12, lec-4, lec-5, lect-2, lelo-4, lem-2, lem-3, lem-4, lep-2, let-383, let-391, let-49, let-504, let-607, let-630, let-70, let-711,
let-716, let-721, let-754, let-858, let-99, lev-9, lex-1, lfi-1, lgc-25, lgg-1, lgg-2, lgg-3, lgmn-1, lhgd-1, lias-1, lid-1, lido-13, lido-7, lig-1, lig-4, lim-8, lim-9, lin-10, lin-11, lin-13,
lin-15B, lin-17, lin-22, lin-23, lin-25, lin-28, lin-35, lin-36, lin-38, lin-39, lin-40, lin-42, lin-45, lin-46, lin-49, lin-5, lin-53, lin-54, lin-56, lin-59, lin-61, lin-66, lin-7, lin-9, linc-1,
linc-107, linc-108, linc-11, linc-118, linc-126, linc-131, linc-133, linc-135, linc-143, linc-147, linc-149, linc-153, linc-167, linc-2, linc-22, linc-27, linc-33, linc-35, linc-43, linc-44, linc-50, linc-53, linc-60, linc-69, linc-73,
linc-78, linc-8, linc-81, linc-82, linc-84, linc-91, linc-92, lipt-1, lir-3, lis-1, lit-1, LLC1.120, lmd-2, lmd-3, lmn-1, lmp-1, lmtr-3, lnp-1, lntl-1, lonp-1, lpd-2, lpd-3, lpd-6, lpd-7, lpd-9,
lrk-1, lron-10, lron-8, lrpr-1, lsd-1, lsm-1, lsm-4, lsm-5, lsm-6, lsm-7, lst-4, lst-5, lst-6, lsy-12, lsy-13, lsy-2, ltah-1.1, ltah-1.2, ltd-1, luc-7L3, lys-4, M01E10.5, M01E10.t1, M01E11.9, M01E5.4,
M01E5.t1, M01F1.4, M01F1.9, M01G5.1, M01H9.3, M01H9.4, M01H9.6, M01H9.9, M02B1.3, M02B7.2, M02D8.3, M02E1.1, M02F4.t1, M02F4.t2, M03A1.12, M03C11.3, M03D4.4, M03D4.78, M03F4.6, M04B2.11, M04B2.12, M04B2.4, M04F3.2, M04F3.4, M04F3.5,
M106.6, M110.3, M117.11, M117.12, M117.3, M142.5, M163.11, M163.12, M163.13, M163.14, M163.15, M163.17, M163.19, M163.20, M18.11, M18.12, M18.6, M28.13, M57.1, M57.2, M57.t1, M60.4, M60.6, M7.12, M7.15,
M70.5, M79.11, M79.14, M88.10, maa-1, mab-10, mab-20, mab-3, mab-5, mab-9, maco-1, madd-3, madf-10, madf-11, madf-2, madf-8, madf-9, maea-1, mafr-1, mag-1, mage-1, mai-2, mak-2, malt-1, mam-2,
manf-1, mans-1, mans-3, maph-1.1, maph-1.3, maph-9, marb-1, marc-4, marc-6, mars-1, mask-1, mat-1, math-33, max-2, mbd-2, mbf-1, mbk-1, mbk-2, mboa-2, mboa-7, mbtr-1, mca-2, mca-3, mccc-1, mcd-1,
mce-1, mcm-10, mcm-2, mcm-3, mcm-3AP, mcm-4, mcm-5, mcm-6, mcm-7, mcrs-1, mcu-1, mdf-1, mdf-2, mdh-2, mdl-1, mdt-1.2, mdt-18, mdt-19, mdt-22, mdt-26, mdt-6, mdt-9, mec-12, mec-6, mecr-1,
mei-1, meic-1, mekk-3, mel-26, mel-28, mel-32, mel-46, melo-1, melo-2, memb-1, memb-2, memi-1, mep-1, mes-2, mes-4, mes-6, mesp-1, met-1, metl-1, metl-17, metl-2, metl-6, metr-1, mett-10, mev-1,
mex-1, mex-3, mex-5, mfap-1, mff-2, mfsd-13.1, mgrn-1, mib-1, mics-1, micu-1, micu-3, mif-1, mif-3, mif-4, mig-21, mig-22, mig-38, mig-5, miga-1, mir-1, mir-124, mir-1831, mir-2207, mir-2213, mir-2214,
mir-2216, mir-2218.1, mir-2218.2, mir-228, mir-229, mir-253, mir-353, mir-354, mir-47, mir-48, mir-4929, mir-4932, mir-4934, mir-4936, mir-52, mir-53, mir-54, mir-55, mir-5547, mir-5549, mir-5595, mir-56, mir-64, mir-65, mir-66,
mir-80, mir-800, mir-8186.2, mir-8192, mir-8195, mir-8196.1, mir-8201, mir-8209, mir-90, miro-1, mis-12, misc-1, mix-1, miz-1, mlc-5, mlcd-1, mlk-1, mma-1, mmab-1, mmad-1, mmcm-1, mnat-1, mnk-1, moa-2, moag-4,
mob-3, mob-4, mocs-1, mog-1, mog-3, mog-4, mog-5, mog-7, mogs-1, mom-1, morc-1, mpc-1, mpdu-1, mppa-1, mppb-1, mpst-1, mpz-3, mpz-5, mrck-1, mre-11, mrg-1, mrp-2, mrp-5, mrpl-1, mrpl-11,
mrpl-12, mrpl-15, mrpl-16, mrpl-17, mrpl-18, mrpl-19, mrpl-2, mrpl-20, mrpl-23, mrpl-28, mrpl-32, mrpl-34, mrpl-35, mrpl-36, mrpl-37, mrpl-38, mrpl-39, mrpl-40, mrpl-44, mrpl-45, mrpl-47, mrpl-49, mrpl-55, mrpl-58, mrpl-9,
mrpr-1, mrps-10, mrps-12, mrps-15, mrps-16, mrps-17, mrps-18A, mrps-18B, mrps-18C, mrps-21, mrps-23, mrps-24, mrps-25, mrps-28, mrps-31, mrps-34, mrps-35, mrps-6, mrps-7, mrps-9, mrrf-1, mrt-2, msh-5, msp-52, msra-1,
mstr-1, mtch-1, mtcu-2, mtg-1, mtm-3, mtm-5, mtm-6, mtm-9, mtr-4, mtrf-1L, mtrr-1, mtss-1, mtx-1, mup-2, mup-4, mut-15, mut-16, mut-7, mvb-12, mxl-2, myo-1, myrf-1, myrf-2, mys-1, mys-4,
mzt-1, nac-3, nap-1, nape-1, nape-2, nars-1, nas-10, nasp-1, nasp-2, natb-1, natc-1, nath-10, nbet-1, ncap-1, ncbp-1, ncbp-2, ncs-2, ncs-3, ncs-5, ndab-1, ndab-2, ndc-80, ndk-1, ndrr-2, ndua-1,
ndua-13, ndua-2, ndua-5, ndua-7, ndua-8, ndub-3, ndub-5, ndub-6, ndub-7, ndub-8, nduc-2, nduf-11, nduf-2.2, nduf-6, nduf-9, ndus-8, nduv-2, nduv-3, ndx-6, ned-8, nefr-1, nep-25, nep-26, nfi-1, nfx-1,
nfya-1, nfyc-1, ngat-1, nhl-2, nhl-3, nhr-1, nhr-104, nhr-105, nhr-119, nhr-131, nhr-132, nhr-133, nhr-134, nhr-135, nhr-142, nhr-154, nhr-178, nhr-182, nhr-184, nhr-190, nhr-202, nhr-203, nhr-21, nhr-228, nhr-23,
nhr-25, nhr-255, nhr-256, nhr-291, nhr-3, nhr-32, nhr-34, nhr-35, nhr-40, nhr-43, nhr-47, nhr-48, nhr-49, nhr-50, nhr-56, nhr-57, nhr-58, nhr-64, nhr-65, nhr-66, nhr-68, nhr-69, nhr-78, nhr-80, nhr-83,
nhr-85, nhr-87, nhx-5, nifk-1, nipa-1, nipi-3, nit-1, nkat-3, nkb-1, nkb-3, nkcc-1, nlp-16, nlp-31, nlp-34, nlp-4, nlt-1, nmad-1, nmat-2, nmt-1, nmtn-1, nob-1, nobh-1, noca-2, nog-1, nol-10,
nol-14, nol-16, nol-53, nol-56, nol-58, nol-6, nola-3, nono-1, nonu-1, nop-1, nos-3, nosr-1, npp-1, npp-10, npp-12, npp-13, npp-14, npp-15, npp-16, npp-18, npp-19, npp-2, npp-20, npp-21, npp-22,
npp-23, npp-24, npp-25, npp-27, npp-3, npp-5, npp-6, npp-7, npp-8, npp-9, npr-23, nprt-1, nra-2, nra-4, nrd-1, nrde-2, nrde-4, nrsn-1, nrx-1, nse-1, nse-4, nsf-1, nspc-17, nspe-8, nspf-1,
nspg-8, nsph-1.2, nssp-12, nssp-58, nssp-60, nssp-7, nssp-71, nst-1, nstp-10, nstp-6, nstp-8, nsun-1, nsun-5, ntfc-1, ntl-11, ntl-2.1, ntl-4, nuaf-1, nuaf-6, nuaf-7, nubp-1, nucb-1, nucl-1, nud-1, num-1,
nuo-1, nuo-2, nuo-3, nuo-6, nurf-1, nxf-1, nxt-1, nyn-2, oac-54, oaz-1, obr-4, ocrl-1, oga-1, ogt-1, ooc-3, ooc-5, orc-1, orc-3, orc-4, orc-5, osgn-1, osta-3, ostb-1, ostd-1, ostf-4,
otub-1, otub-2, oxy-5, paa-1, pab-1, pab-2, pabp-2, paf-2, pafo-1, pah-1, pak-2, pal-1, pals-22, pals-27, pan-1, panl-2, panl-3, pap-1, paqr-1, paqr-2, par-2, par-3, par-5, pars-2, pas-1,
pas-2, pas-3, pas-4, pas-5, pas-6, pas-7, pash-1, pat-10, pat-4, pat-6, patr-1, pax-3, pbrm-1, pbs-1, pbs-2, pbs-3, pbs-4, pbs-6, pbs-7, pcaf-1, pcca-1, pcf-11, pch-2, pck-1, pck-2,
pcm-1, pcmd-1, pcn-1, pcp-1, pcrg-1, pcyt-1, pde-12, pde-2, pde-4, pde-6, pdhb-1, pdhk-2, pdi-1, pdi-2, pdi-3, pdi-6, pdl-1, pdp-1, pdr-1, pdtf-1, pdzd-8, peb-1, pek-1, pelo-1, pen-2,
penr-1, perm-1, perm-3, pes-5, pes-9, pezo-1, pfd-1, pfd-3, pfd-4, pfd-5, pfd-6, pfkb-1.1, pfn-1, pfs-2, pgam-5, pges-2, pghm-1, pgk-1, pgl-2, pgm-1, pgm-3, pgph-3, phac-1, phaf-1, phb-1,
phb-2, phdh-1, phf-10, phf-14, phf-34, phip-1, phka-1, phkb-1, phm-2, pho-11, pho-9, picd-1, pid-3, pie-1, pif-1, pifk-1A, pifk-1B, pig-1, piga-1, pigb-1, pigl-1, pigm-1, pigq-1, pigx-1, piit-1,
pik-1, pinn-1, pir-1, pir-2, pisy-1, pix-1, pkc-3, pkg-2, pkhm-2, plag-15, plc-4, pld-1, plin-1, plk-1, plp-1, plp-2, plpp-1.2, plpp-1.3, plrg-1, pmk-2, pmlr-1, pmp-2, pmp-3, pms-2, pmt-1,
pnk-1, pnn-1, pnpt-1, pod-2, pola-1, pold-1, pole-1, pole-4, polh-1, polk-1, polq-1, pop-1, popl-1, popl-7, pot-1, ppcd-1, ppfr-1, ppfr-2, ppfr-4, ppgn-1, pph-4.1, pph-4.2, pph-5, ppk-3, ppm-1.A,
ppm-1.D, ppm-1.G, ppm-1.H, ppm-2, pptr-2, pqbp-1.1, pqbp-1.2, pqn-20, pqn-21, pqn-27, pqn-41, pqn-42, pqn-48, pqn-51, pqn-53, pqn-59, pqn-68, pqn-70, pqn-71, pqn-80, pqn-87, praf-3, prcc-1, prdx-2, prel-1,
prel-3, prg-1, pri-1, pri-2, prmt-1, prmt-9, pro-1, prom-1, prp-17, prp-18, prp-19, prp-21, prp-31, prp-4, prp-40, prp-6, prp-8, prp-9, prpf-4, prx-11, prx-19, pry-1, psf-1, psf-2, psf-3,
psme-4, ptl-1, ptp-2, ptp-3, ptpn-22, ptr-21, ptr-22, ptr-24, ptr-6, ptrn-1, pud-3, puf-12, puf-9, pus-1, pvf-1, pycr-4, pygl-1, pyp-1, pyr-1, qars-1, R01B10.2, R01B10.7, R01E6.19, R01H2.8, R01H5.2,
R01H5.t1, R02D3.8, R02D5.16, R02D5.17, R02D5.20, R02F11.2, R02F2.1, R02F2.4, R02F2.7, R03A10.13, R03D7.2, R03E1.t1, R03E1.t2, R03E9.7, R03G5.6, R03G8.4, R03H10.1, R04A9.3, R04A9.t1, R04B3.t2, R04B5.5, R04D3.13, R04D3.t2, R04D3.t3, R04D3.t5,
R04E5.14, R04E5.17, R04E5.8, R04E5.9, R04E5.t1, R04E5.t2, R04E5.t4, R04E5.t6, R04F11.11, R04F11.2, R04F11.5, R04F11.8, R04F11.t1, R05D7.2, R05D7.3, R05F9.14, R05F9.9, R05G6.4, R05G6.5, R05G9.1, R05H11.2, R05H5.3, R06A10.4, R06B10.8, R06C1.10,
R06C1.4, R06C1.8, R06F6.12, R06F6.8, R07B1.20, R07B5.11, R07B7.20, R07E4.3, R07E4.5, R07E5.16, R07E5.17, R07E5.7, R07G3.14, R07H5.12, R07H5.13, R08C7.12, R08C7.16, R08D7.4, R08D7.8, R08E3.3, R08F11.1, R09E12.9, R102.7, R106.8, R107.5,
R10D12.13, R10E11.10, R10E11.9, R10E12.6, R10E4.1, R10E4.11, R10E8.8, R11.t1, R11.t2, R11.t3, R119.5, R11B5.11, R11B5.12, R11B5.3, R11B5.t1, R11B5.t2, R11E3.1, R11H6.2, R11H6.5, R12C12.13, R12C12.5, R12C12.6, R12C12.7, R12C12.8, R12E2.13,
R12E2.17, R12G8.1, R13A5.16, R13A5.7, R13D11.4, R13G10.5, R13H4.11, R13H4.13, R144.16, R148.3, R151.1, R151.11, R151.12, R151.14, R160.11, R166.2, R186.3, R186.8, R193.2, R31.7, R53.11, R53.4, R53.5, R53.9, R74.11
